Organism: Homo sapiens
Source: Harmonizome dataset PFOCR Pathway Figure Associations 2024
Set type: pathway
Association: protein-pathway associations extracted from figures in published literature
Measurement: association by literature curation

Genes (12):
- RHOA (ras homolog family member A)
- PROC (protein C, inactivator of coagulation factors Va and VIIIa)
- LRP6 (LDL receptor related protein 6)
- CD44 (CD44 molecule (IN blood group))
- PTPRG (protein tyrosine phosphatase receptor type G)
- SPP1 (secreted phosphoprotein 1)
- VIM (vimentin)
- LRP5 (LDL receptor related protein 5)
- SIAH1 (siah E3 ubiquitin protein ligase 1)
- GSK3B (glycogen synthase kinase 3 beta)
- CTNNB1 (catenin beta 1)
- UPP1 (uridine phosphorylase 1)

Gene list: PMC2739295__F6
Gene Expression Profiling in Cells with Enhanced Gamma-Secretase Activity (Pathway Figure Optical Character Recognition, )
Study: PMC2739295
Link: https://pfocr.wikipathways.org/figures/PMC2739295__F6.html
